Organism: Homo sapiens
Source: Enrichr library ARCHS4 TFs Coexp
Set type: genes whose expression correlates most with the named gene across public RNA-seq samples
Resource: http://amp.pharm.mssm.edu/archs4

Genes (299):
ABI2 ACVR2B ADAMTSL3 ADARB2 ADD2 ADGRL2 ADGRL3 AFDN AGAP1 AJAP1 ANK2 ANK3 APBA1 ARHGAP21 ARHGAP35 ARHGEF9 ARK2C ARL10 ASB4 ASIC2 ASTN2 ATCAY ATP8A2 ATP9A AUTS2
BASP1 BRSK2 CACNA1C CACNA2D1 CACNG7 CADM1 CAMSAP2 CAMTA1 CCDC184 CCDC88A CCNI CDH2 CDK5R1 CDKL5 CECR2 CELF4 CEP170 CHL1 CHRNA7 CLASP2 COL28A1 CRMP1 CSMD1 CSRNP3 CTBP2
CTD-2561J22.3 CTNNA2 CTNND2 CUX2 DCLK1 DCLK2 DCX DDC DENND5B DGKI DHX36 DOCK3 DOCK7 DPYSL2 DPYSL3 DPYSL5 DRAXIN DYNC1LI2 EBF3 ELAVL2 ELAVL3 ELAVL4 EN1 EN2 ENC1
EPHA5 EPHB2 FAM180B FAM241A FARP1 FAT3 FAT4 FAXC FBXL2 FNBP1L FOXA2 FOXD4L6 FOXI2 FOXP2 FRMD4A FTO FZD3 GABRB2 GABRB3 GALNT8 GAP43 GFRA1 GJC1 GLRA2 GNAQ
GPC2 GPM6A GPR137C GPR173 GRIN2B GSK3B GTF2IP1 GUCY1A2 HOOK3 IGLON5 IGSF3 ING5 INPP5F INTU IRGQ ITSN1 JPH4 KALRN KCNJ6 KCNK10 KDM5B KIAA0408 KIAA1328 KIAA1549 KIDINS220
KIF1B KIF21A KIF21B KIF5C KLHL32 KPNA5 L2HGDH LARGE1 LGALS14 LIN52 LMO4 LRRC49 LRRC7 LRRC74B LRRN1 LSAMP LSM11 MAGI1 MAGI2 MAP1B MAP2 MAP6 MAPK10 MAPT MARCHF11
MARCHF3 MARCKSL1 MARK1 MBD5 MGAT4C MIPOL1 MN1 MPDZ MSANTD3-TMEFF1 MTCL2 MTMR9 MYEF2 MYT1L NAALADL2 NAV1 NAV2 NBEA NBPF9 NCALD NEDD4 NEO1 NETO2 NHLH2 NKAIN1 NLGN4X
NLRP11 NMNAT2 NOPCHAP1 NOVA1 NPAS3 NR4A2 NREP NSG2 NTM NTRK3 ODF2L OPHN1 OR7E94P ORC4 PAK3 PAK5 PCDH10 PCDH8 PCDHA10 PCDHA4 PCDHGB6 PCLO PEG10 PGBD5 PGM2L1
PIK3R3 PITX3 PLEKHA1 PLEKHA5 PLXNA4 POU2F1 POU3F2 POU3F3 PPM1L PPP1R12B PTPRD PTPRO PTPRS PYGO1 RBFOX2 RND2 RNF144A ROBO1 ROBO2 RP11-104C4.6 RP11-10G12.2 RP11-12A20.6 RP11-21G15.1 RP11-382A20.3 RP11-454P7.1
RP3-403A15.5 RPAP2 RPS6KA5 RPS6KL1 RSF1 RTN4 RUFY3 RUNDC3B SBF2 SBK1 SCN3A SCN3B SEMA4C SEMA6A SEPTIN3 SETBP1 SFRP5 SFT2D2 SGIP1 SHISA9 SLC25A38P1 SLIT1 SOBP SORCS3 SOX4
SPATA2P1 SPIN4 SRCIN1 SRGAP1 SRGAP3 SSTR2 ST8SIA2 STMN1 STMN2 STMN4 STOX2 TAC4 TANC2 TAOK1 TBC1D8B TENM4 TH TMCC3 TMEFF1 TMEM132B TMEM178B TMSB10 TOX3 TRIM2 TRIM67
TSPAN11 TTC3 TUB TUBA1A TUBB2B UBE2QL1 VANGL2 VASH2 WDFY3 WDPCP XKR4 XPR1 ZBTB20 ZC2HC1A ZFTA ZNF385D ZNF423 ZNF445 ZNF462 ZNF532 ZNF608 ZNF704 ZNF793 ZNF8

Set: PBX1 human tf ARCHS4 coexpression
